# mucus secretion

Organism: Canis lupus familiaris
Source: Gene Ontology annotations
Aspect: biological process
Evidence codes: IBA biological aspect of ancestor; IEA electronic annotation

The regulated release of mucus by the mucosa. Mucus is a viscous slimy secretion consisting of mucins and various inorganic salts dissolved in water, with suspended epithelial cells and leukocytes. The mucosa, or mucous membrane, is the membrane covered with epithelium that lines the tubular organs of the body. Mucins are carbohydrate-rich glycoproteins that have a lubricating and protective function.

Genes annotated directly (4):
- AGR2 (anterior gradient 2, protein disulphide isomerase family member): involved in, IEA
- A0A8I3S4Q3: involved in, IBA
- TRAF3IP2 (TRAF3 interacting protein 2): involved in, IEA
- VAMP8 (vesicle associated membrane protein 8): involved in, IBA

Identifier: GO:0070254
Synonyms: mucus production
Parent terms: is a body fluid secretion; is a secretion by tissue
